# PMC9691391-7945884.f3.pdf-82-ENSG00000177426 TGIF1

Organism: Homo sapiens
Source: Enrichr library Rummagene transcription factors
Set type: gene sets mined from supplementary tables of open-access papers
Resource: https://rummagene.com/

Genes (45):
- NEURL1 (neuralized E3 ubiquitin protein ligase 1)
- USP28 (ubiquitin specific peptidase 28)
- DNAJC14 (DnaJ heat shock protein family (Hsp40) member C14)
- PDE4A (phosphodiesterase 4A)
- MRPL18 (mitochondrial ribosomal protein L18)
- ZFYVE21 (zinc finger FYVE-type containing 21)
- GREM2 (gremlin 2, DAN family BMP antagonist)
- RDH14 (retinol dehydrogenase 14)
- EHD3 (EH domain containing 3)
- MRPL13 (mitochondrial ribosomal protein L13)
- FAM3A (FAM3 metabolism regulating signaling molecule A)
- KCNJ11 (potassium inwardly rectifying channel subfamily J member 11)
- RNF2 (ring finger protein 2)
- FBRS (fibrosin)
- CEP128 (centrosomal protein 128)
- SFXN2 (sideroflexin 2)
- SHANK1 (SH3 and multiple ankyrin repeat domains 1)
- ERN1 (endoplasmic reticulum to nucleus signaling 1)
- COX16 (cytochrome c oxidase assembly factor COX16)
- PDCL3 (phosducin like 3)
- WDFY3 (WD repeat and FYVE domain containing 3)
- PTGER4 (prostaglandin E receptor 4)
- DUSP12 (dual specificity phosphatase 12)
- H2BC26 (H2B clustered histone 26)
- DSCC1 (DNA replication and sister chromatid cohesion 1)
- KIRREL1 (kirre like nephrin family adhesion molecule 1)
- ZNF768 (zinc finger protein 768)
- AVEN (apoptosis and caspase activation inhibitor)
- UQCC4 (ubiquinol-cytochrome c reductase complex assembly factor 4)
- FOXM1 (forkhead box M1)
- SYNGR2 (synaptogyrin 2)
- TCF19 (transcription factor 19)
- FBXL12 (F-box and leucine rich repeat protein 12)
- CHRNA5 (cholinergic receptor nicotinic alpha 5 subunit)
- G3BP2 (G3BP stress granule assembly factor 2)
- SHB (SH2 domain containing adaptor protein B)
- DPP6 (dipeptidyl peptidase like 6)
- PAICS (phosphoribosylaminoimidazole carboxylase and phosphoribosylaminoimidazolesuccinocarboxamide synthase)
- ALLC (allantoicase)
- USP8 (ubiquitin specific peptidase 8)
- SNX1 (sorting nexin 1)
- ZNRF2 (zinc and ring finger 2)
- MTG1 (mitochondrial ribosome associated GTPase 1)
- ZNF689 (zinc finger protein 689)
- SMYD2 (SET and MYND domain containing 2)

Study: PMC9691391
